Gene list: H3K27me3 Treg Primary Cells
Species: Homo sapiens
Database: Enrichr library Epigenomics Roadmap HM ChIP-seq
Set type: genes marked by a histone modification in a cell type, from ChIP-seq
Resource: http://www.roadmapepigenomics.org/

Genes (731):
A2M, AADAT, AASS, ABCC12, ABO, ACHE, ACMSD, ADAM33, ADAMTS1, ADAMTS14, ADAMTS19, ADAMTS3, ADAMTS9, ADAMTSL1, ADAP2, ADCY6, ADCY8, ADH1A, ADH1B, ADH1C, ADRB1, AEBP1, AGR2, AGTR1, AHNAK2,
AIF1L, ALDH7A1, ALOXE3, ALPL, ANGPT1, ANGPTL1, ANKRD50, ANPEP, AOX2P, AP1M2, AP3B2, AQP5, ARHGAP20, ARHGAP42, ARHGAP44, ARHGAP8, ARHGEF10L, ARL5C, ARPP21, ART1, ARX, ASB14, ASS1, ATP12A, ATP1A2,
AVPR1B, AXL, B3GALT1, B4GALNT4, BACE1, BARHL2, BARX2, BASP1, BAZ2B, BEAN1, BPI, BPIFA1, BRS3, BSND, BST1, BSX, BTC, BTN1A1, C1QL1, C1QTNF4, CA13, CABP1, CABP7, CACNA2D2, CACNB4,
CACNG2, CACNG4, CADPS2, CAMSAP3, CAND2, CAV3, CBLN1, CCDC40, CCDC60, CCDC63, CCDC80, CCL18, CCL3, CCL3L1, CCL3L3, CD300A, CD300LF, CD302, CD38, CD70, CDH1, CDHR1, CDK18, CELF4, CGREF1,
CHDH, CHGB, CHRD, CHRDL1, CHRDL2, CHRM4, CHRNA2, CHRNB2, CHST9, CLDN11, CLDN24, CLEC11A, CLEC4G, CLVS1, CMA1, CMTM2, CNR1, CNTFR, CNTN4, CNTN5, COBL, COL11A1, COL12A1, COL4A5, COL4A6,
COX6B2, CPLX3, CPNE2, CPNE4, CRYAB, CRYGA, CRYGD, CST6, CTNNA3, CTNND2, CXCL16, CYP2G1P, CYP4F22, DAAM2, DACH2, DAPK1, DBN1, DCHS1, DCHS2, DCLK2, DENND5B, DGKZ, DIXDC1, DKK2, DLG3,
DNAH2, DNAH9, DNAJC22, DNAJC5G, DNMBP, DOC2B, DPYSL3, DRC2, DTNA, DUSP26, DYNC1I1, ECT2L, EDA, EDARADD, EDN3, EFEMP1, EFNB3, EFR3B, EGF, EGLN3, EHD2, ELAVL2, ELN, ELOVL7, EMID1,
ENTPD3, EPB41L2, EPB41L5, EPDR1, EPHA6, EPHB2, EPN3, ESRRG, ESX1, ESYT3, ETV4, EVC, EXPH5, F2RL1, F3, FAAH, FABP1, FADS1, FAM131C, FAM13C, FAM169A, FAM171A2, FAM184B, FAM186A, FAT1,
FAT4, FBLIM1, FBLN2, FBN2, FBXO10, FBXO40, FERD3L, FFAR2, FGD1, FGF10, FGF17, FGFBP1, FGFR4, FN1, FOS, FOXA3, FOXP2, FREM1, FRG2, FRG2B, FRG2C, FSTL4, FUT9, GAB1, GABRA2,
GAL, GALNT12, GAPT, GCAT, GDAP1L1, GDF10, GFRA2, GFRA3, GHR, GLRA3, GLT1D1, GLT8D2, GNAI1, GNAL, GNAT2, GNG4, GOLIM4, GP5, GPR31, GPR62, GPRC5A, GPRC5B, GRB14, GREM2, GRIK5,
GRIN2D, GRIN3B, GRM3, GSX2, GUCY1B2, HAP1, HAPLN1, HAPLN4, HCN1, HES3, HES5, HEYL, HHIP, HMCN1, HS6ST3, HSPB2, HSPB3, IFNA1, IFNA10, IFNA13, IFNA14, IFNA16, IFNA17, IFNA2, IFNA21,
IFNA4, IFNA5, IFNA6, IFNA7, IFNA8, IGDCC3, IGF2BP3, IGFBP2, IGLL1, IGLL5, IL11, IL17F, IL17RB, IL18, IL1A, IL1R2, IL6, INHBA, IQGAP3, IRS4, ISM2, ITGB3, ITGB8, JPH1, JUP,
KCNA4, KCNB2, KCNF1, KCNH3, KCNJ5, KCNK1, KCNK15, KCNQ5, KIAA1614, KIRREL2, KLC3, KLF5, KLHL13, KLHL35, KLRC4-KLRK1, KLRK1, KRT72, KRT84, KRTAP17-1, KRTAP3-1, KRTAP5-10, KRTAP5-2, KRTAP5-5, KRTAP5-7, L1TD1,
L3MBTL4, LAD1, LAMA2, LAMC3, LBX1, LCA5, LDLRAD2, LGMN, LGR5, LHX1, LILRA1, LILRA2, LILRA3, LILRA4, LILRA6, LILRB1, LILRB2, LILRB5, LMOD1, LMOD3, LRFN5, LRGUK, LRIG3, LRIT2, LRRC10B,
LRRC25, LRRC3B, LRRK1, LRRN2, LRRTM1, LTBR, MAP2, MAP7D2, MAPK8IP2, MC3R, MDGA2, ME1, MEGF11, MERTK, MFAP2, MFAP5, MGAT3, MIR125B1, MIR129-2, MIR184, MIR190A, MIR190B, MIR193B, MIR424, MIR503,
MIR9-3, MITF, MLC1, MME, MMP16, MOCS1, MPP1, MPPED2, MSANTD3-TMEFF1, MSC, MSTN, MT1X, MT2A, MTSS1, MYBPC1, MYBPHL, MYH11, MYH2, MYO3A, MYO7B, MYOF, MYOM1, MYOZ2, NANOG, NANOGP1,
NANOGP8, NBEA, NCAM2, NDP, NEGR1, NETO2, NEUROG2, NEXN, NHSL2, NKAIN2, NKAPL, NKD2, NKX1-2, NKX6-1, NLGN1, NLRP14, NLRP3, NMBR, NME5, NOL4, NOS1, NOVA1, NOVA2, NPAS3, NPFFR1,
NPPB, NPTXR, NPY2R, NRG3, NRSN1, NRXN3, NTF3, NTF4, NTN3, NTRK2, OAF, OCRL, OLFML2A, ONECUT2, OPCML, OPRK1, OPTC, OR10G3, OR10P1, OR10T2, OR10V1, OR1D2, OR1D4, OR1D5, OR2D2,
OR3A1, OR52B2, OR52D1, OR56A3, OR6C1, OR7G3, OSBPL1A, OSMR, OTOGL, OTOP1, OTP, OXR1, P2RY1, P4HA3, PACSIN3, PALM3, PAM, PANX2, PARM1, PAWR, PBX1, PCDH17, PCDH9, PCDHB13, PCDHB6,
PCDHB8, PCDHGC4, PCGF2, PCSK1, PDE3A, PDE9A, PDGFD, PDGFRA, PDGFRB, PDZRN4, PENK, PHGDH, PID1, PIGR, PIK3R3, PKP2, PLA2G4E, PLA2G7, PLCD4, PLCG2, PLCXD3, PLD5, PLEKHG1, PLK5, PLOD2,
PLSCR4, PLXDC2, PMCH, PMCHL1, PMCHL2, PNMT, PODXL, POLR2F, PPFIA2, PPP1R14A, PPP1R1C, PPP1R26, PPP1R42, PPP1R9A, PRDM7, PRDM9, PRKCG, PRKD1, PRUNE2, PTCH1, PTCH2, PTH2R, PTPN21, PTPRD, PTX3,
PVR, RAB27B, RAB32, RAI14, RAI2, RALGPS2, RALYL, RAMP3, RANBP17, RARB, RASEF, RASL10A, RASL12, RBM11, RBMS1, RBP1, RDH13, RET, RGS7, RHBDF1, RIMS1, RNASE11, RNASE12, RND3, RNF180,
RNF39, ROBO2, RPRM, RPS6KA2, RSAD2, RTBDN, RUSC2, S1PR5, SACK1F, SACS, SAMD14, SASH1, SATB2, SAV1, SCCPDH, SCML2, SCN11A, SCN1B, SCN9A, SCRT2, SDC3, SEC14L2, SEC14L5, SEMA3F, SERPINB5,
SERPINB6, SEZ6L2, SFRP5, SGK1, SH3BGRL2, SH3PXD2A, SHH, SHISA3, SLC16A14, SLC18A1, SLC1A3, SLC22A23, SLC22A4, SLC25A21, SLC26A8, SLC34A2, SLC38A3, SLC47A1, SLC47A2, SLC5A7, SLC6A1, SLC7A2, SLC9A3, SLCO2A1, SLIT2,
SLITRK1, SMO, SMOX, SMPDL3A, SNORD123, SNX12, SOS2, SOWAHC, SOX13, SOX17, SOX9, SP7, SPECC1, SPP2, SPRR2A, SPRR2B, SPRR2D, SPRR2E, SPRR2F, SPRR2G, SPRY2, SPTBN4, SRY, ST6GALNAC1, ST6GALNAC5,
STAP1, STEAP2, STK32A, STMN2, STOX2, STX1B, STXBP1, STXBP5L, SULF2, SULT4A1, SVEP1, SYN1, SYT10, SYT12, SYTL2, TAS2R7, TBC1D16, TBC1D9, TBXA2R, TCEA3, TCL1A, TEAD2, TEAD4, TEX9, TF,
TFCP2L1, TFPI2, TGM2, TGM5, THBS2, THSD7A, TLL1, TLL2, TLX1, TMC5, TMED11P, TMEFF1, TMEM132C, TMEM151A, TMEM151B, TMEM163, TMEM176B, TMEM221, TMEM233, TMEM235, TMIE, TMPRSS2, TNFAIP6, TNFRSF11B, TNFSF9,
TNR, TOX3, TPST1, TRH, TRIM34, TRIM58, TRIM6, TRIM63, TRNP1, TRPC4, TRPC7, TRPM8, TSPAN7, TTYH1, TUBB3, TUBB4A, UBE2E2, UBN2, UGGT2, UGT1A3, UGT1A4, UGT1A5, UGT8, UNC13A, UNC5A,
UNC5C, UNC80, USP43, VEGFA, VGLL3, VIT, VLDLR, VWDE, WASF3, WDFY4, WFDC1, WNK3, WNT11, WNT9B, WTIP, YIPF7, ZBBX, ZBTB8A, ZBTB8B, ZCCHC12, ZCCHC18, ZFPM2, ZMYND15, ZNF462, ZNF471,
ZNF536, ZNF629, ZNF711, ZNF804A, ZSWIM2, ZYG11A
